antinuclear
Homo sapiens, Harmonizome dataset GeneRIF Biological Term Annotations

Set type: biological term
Association: gene-biological term associations from literature-supported statements describing functions of genes
Measurement: association by literature curation

Genes (12):
- CCR5 (C-C motif chemokine receptor 5)
- DNASE1 (deoxyribonuclease 1)
- HLA-DRB1 (major histocompatibility complex, class II, DR beta 1)
- HLA-DRB6 (major histocompatibility complex, class II, DR beta 6 (pseudogene))
- IL6 (interleukin 6)
- PDGFRA (platelet derived growth factor receptor alpha)
- PDGFRB (platelet derived growth factor receptor beta)
- RASGRP3 (RAS guanyl releasing protein 3)
- RETN (resistin)
- STAT4 (signal transducer and activator of transcription 4)
- TLR5 (toll like receptor 5)
- TNFRSF1A (TNF receptor superfamily member 1A)
